Transcription factor: NFATC4 (nuclear factor of activated T cells 4)
Species: Homo sapiens
Database: ChEA3 tissue library, adipose
Content: genes co-expressed with the factor in samples of this tissue

Co-expressed genes (300):
ATP8B2, ASAP3, PDGFRA, MMP2, FAP, SH3PXD2B, OLFML3, CDH11, FAM20A, MTCL1, PRSS53, MMP14, COL6A3, CCDC74B, PTK7, IER5L, GPR161, MYO1E, BASP1, PCOLCE, LPAR1, MYOF, SLC2A10, MRC2, SHC3,
PHETA2, ARFGAP1, TMEM92, PDGFRB, WIPI1, CLIP2, FKBP9, TRAM2, MEIS3, ARMCX2, TPST1, OSBPL5, TGIF1, TXLNA, BEND6, ADAM33, CYP1B1, DPP4, MARCKS, FKBP10, KIRREL1, CHD3, JAM3, CLEC11A, CTSK,
HEPH, VDR, VASN, CACNA1C, FGF7, CCDC74A, COL16A1, FZD1, FBN1, MVP, CD109, TMEM119, IFT80, CLSTN1, NAB2, HS6ST1, B3GNT9, EMILIN1, POFUT2, MXRA8, NXN, PLXNA1, FRMD6, RAB34, MFAP2,
OSBPL3, MARVELD1, ARMC9, AK5, CTHRC1, RUNX2, MAP1A, FN1, COL1A2, LAMC1, CSMD2, LTBP2, KCNK2, NUDT11, SNAI2, TMEM240, C14orf132, ADAMTSL1, SH3BP4, TMEM263, TSHZ3, RIPOR3, GNB3, GPX8, WEE1,
FSCN1, SLC44A1, CLDN11, RECK, C1R, S1PR2, PAMR1, VCAN, TWSG1, KIF26B, TPM4, PLIN3, SEC31A, CCDC78, CNTNAP1, ELOVL4, ADAMTS2, MICAL1, ADAM10, MASP1, CERCAM, PCDHGA11, KDM5B, NNMT, PDE7B,
PDIA5, ZDHHC7, P3H3, PCDHGB4, DZIP1, AHRR, COL3A1, CPLANE2, GALNT10, CALU, HDLBP, RARG, SCN8A, P3H1, TSPAN5, GLG1, PAPPA, IFT140, RCN3, MDGA1, PRKCA, MINAR1, DOK4, FAM114A1, QSOX1,
ROR2, CNN2, RAB11FIP5, SLC34A3, BCAT1, KCTD17, AHNAK2, NBL1, EVA1B, COL5A1, SOCS5, P4HA3, CUL7, SLC38A2, RIN1, CHST14, PLPP3, GPSM1, PRRX1, SLC9D1, SNAPC4, SCRN1, RAB23, CCDC136, MICALL2,
TRPV4, SEC24D, MRGPRF, LTBP1, DLG5, CD276, TEKTIP1, GOLM1, PTTG1IP, UGDH, POGLUT2, PTGIS, MOXD1, ALDH1L2, ZNF497, ADAMTS6, ATP6V1G2, IFNE, MYO1B, PCDHGB5, IL1R1, EPHB3, CDC42EP5, HOMER3, LAYN,
P4HA2, HIF1A, PRKG1, HHIPL1, MBOAT2, SPON2, FKBP7, CHPF2, RALGPS2, COL6A2, RPS6KA2, BICC1, IL36R, SLC9A5, ZSCAN23, DENND2B, SYNJ2, MAN2A1, GALNT5, SRC, EXT2, GLMP, ZNF408, SYT11, SPATC1L,
PCDHGC3, CCDC8, TXNDC5, PCDHGA12, GPR176, TPBG, DLG4, SEMA5A, DDOST, STAT2, CPT1C, ISLR, RPL29P19, SERPINH1, KIF3C, ZNF516, THBS2, GLIS3, TGFB1I1, ZNF668, NCS1, IFNWP19, PLCB3, STT3A, GLT8D1,
LMAN1, COL6A1, SPEG, RHBDF1, COL5A2, NLGN2, SYDE1, SLC13A3, NTNG2, PLEKHG4, SECTM1, SNX18, CCHCR1, FEZ1, COPG1, FAM131B, ANTXR1, PTPRH, PPP1R18, CBS, SORCS2, KCTD15, P3H4, CAPN1, SCARF2,
HAGHL, CTB-50L17.10, EVC, CTTN, SCARA3, SEC61A1, LAMB1, FAM171B, MCU, ITGBL1, TENM3, UCN, TLCD5, GGN, PRDM8, LRP10, MAST2, RP11-958N24.1, ZNF425, ALPK2, RASSF8, PTGS1, TLCD3A, METTL27, INSYN2B
